GO term: prosthetic group biosynthetic process
Species: Escherichia coli K-12
Database: Gene Ontology annotations
Description: The chemical reactions and pathways resulting in the formation of a prosthetic group, the non-amino acid portion of certain protein molecules. Prosthetic groups may be inorganic or organic and are usually required for the biological activity of the protein.
Identifier: GO:0051191
Synonyms: prosthetic group anabolism; prosthetic group biosynthesis; prosthetic group formation; prosthetic group synthesis
Parent terms: is a biosynthetic process; is a prosthetic group metabolic process; part of macromolecule biosynthetic process
Aspect: biological process
Evidence codes: IBA biological aspect of ancestor; IEA electronic annotation; IMP mutant phenotype

Genes annotated directly (2):
- citG (triphosphoribosyl-dephospho-CoA synthase): involved in, IMP PMID:10924139; IBA
- citX (apo-citrate lyase phosphoribosyl-dephospho-CoA transferase): involved in, IEA
